# Msl1

Organism: Mus musculus
Source: miEAA, TransmiR Transcription factors precursor

microRNAs (2):
mmu-mir-1893 mmu-mir-101c
